# medium-chain fatty acid biosynthetic process

Organism: Danio rerio
Source: Gene Ontology annotations
Aspect: biological process
Evidence codes: IBA biological aspect of ancestor; IEA electronic annotation

The chemical reactions and pathways resulting in the formation of a medium-chain fatty acid. A medium-chain fatty acid has an aliphatic tail containing 6 to 12 carbons.

Genes annotated directly (3):
- abhd2a (abhydrolase domain containing 2, acylglycerol lipase a): involved in, IBA
- abhd2b (abhydrolase domain containing 2, acylglycerol lipase b): involved in, IBA
- olah (oleoyl-ACP hydrolase): involved in, IEA

Identifier: GO:0051792
Synonyms: medium chain fatty acid biosynthesis; medium chain fatty acid biosynthetic process; medium-chain fatty acid anabolism; medium-chain fatty acid biosynthesis; medium-chain fatty acid formation; medium-chain fatty acid synthesis
Parent terms: is a fatty acid biosynthetic process; is a medium-chain fatty acid metabolic process
